Gene set: SHC1
Species: Homo sapiens
Database: Harmonizome dataset Hub Proteins Protein-Protein Interactions
Description: SHC (Src homology 2 domain containing) transforming protein 1. This gene encodes three main isoforms that differ in activities and subcellular location. While all three are adapter proteins in signal transduction pathways, the longest (p66Shc) may be involved in regulating life span and the effects of reactive oxygen species. The other two isoforms, p52Shc and p46Shc, link activated receptor tyrosine kinases to the Ras pathway by recruitment of the GRB2/SOS complex. p66Shc is not involved in Ras activation. Unlike the other two isoforms, p46Shc is targeted to the mitochondrial matrix. Several transcript variants encoding different isoforms have been found for this gene. [provided by RefSeq, Feb 2011] (NCBI Entrez Gene Database, 6464)
Link: http://www.ncbi.nlm.nih.gov/gene/6464
Set type: hub protein
Association: protein-hub protein associations from aggregated protein-protein interaction data
Measurement: association by data aggregation

Genes (186):
INPPL1, ALK, CEACAM1, NPM1, ITGAV, PLPP3, ERBB3, ITGB1, CD22, PTPRE, UBASH3B, IRS1, FCGR2B, HSPA4, DOK2, USP9Y, ITGB2, SRC, ITGB7, CBLB, RASA1, BLZF1, FLT3, PAK1, CSF3R,
IL6ST, ELP1, DAG1, CD3E, DNAJA2, IRS4, PTPN12, CBL, IL2, KRT18, CDH2, JAK2, PIK3R2, LTK, ARHGAP1, TOMM20, MAPK1, CRK, CHN1, FLT1, ADAMTS1, GRB2, PLSCR1, PDGFRA, AMD1,
BCR, PTPN6, CSF2RB, KLKB1, BMAL1, NTRK2, ELN, INPP5D, MAPK3, RFC1, BCL3, HIF1A, DNAJB1, MAPK14, EPOR, MYO1D, PSTPIP2, AP2M1, CAD, FCGR1A, SPTA1, IL3RA, IL2RB, ESR1, SOS1,
DNM2, CDH5, GHR, ACTG1, PIN1, ERBB2, SEC16A, LYN, SYK, SHC1, SP1, GAB2, PIK3C2B, CD81, GH1, TOMM22, MAPKAPK2, GAB1, FGFR1, GRAP, ITGB3, VAV1, PTK2, KDR, PRKCD,
PTK2B, PIK3R1, NABP1, FCGR2A, DDR2, STAT5A, NTRK3, INSR, CSK, PLCG2, RBP1, SOS2, AP2B1, AP2A2, PAG1, LCP2, IRS2, TEC, MAPK9, FLT4, CALD1, MET, PTPN2, GRAP2, DNAJC2,
NGFR, CD247, PPP2R5A, SPSB1, ABL1, ITGB4, IL4R, ERBB4, RET, AXL, PRKCA, FOXO3, IL2RG, LRP1, PDGFRB, SH2B2, RO60, BRSK1, MST1R, MAP4K1, CRKL, IGF1R, PPP1R9B, MME, TPR,
NTRK1, TEK, MYO1C, MAPK8, STAT5B, DDR1, DOK1, EPS8, CSF1R, MPL, APP, CLPB, TRIM21, RAPGEF1, TRIM31, EPHA2, SIRPA, FCGR3A, FYN, USP9X, MAPK10, CSF2RBP1, PLCG1, CALCOCO2, GRB7,
VAV3, EGFR, LCK, TAX1BP1, ARHGEF7, PTPN11, ZAP70, AP2A1, FGFR2, PIK3CA, SHCBP1
